GO term: sarcosine oxidase activity
Species: Macaca mulatta
Database: Gene Ontology annotations
Description: Catalysis of the reaction: H2O + O2 + sarcosine = formaldehyde + glycine + H2O2.
Identifier: GO:0008115
Parent terms: is a oxidoreductase activity, acting on the CH-NH group of donors, oxygen as acceptor
Aspect: molecular function
Evidence codes: IBA biological aspect of ancestor; IEA electronic annotation

Genes annotated directly (1):
- PIPOX (pipecolic acid and sarcosine oxidase): enables, IBA; IEA
